BBX
Homo sapiens, miEAA, miRTarBase mature

microRNAs (63):
hsa-miR-106a-5p, hsa-miR-106b-5p, hsa-miR-1277-5p, hsa-miR-1279, hsa-miR-130b-5p, hsa-miR-17-5p, hsa-miR-200b-3p, hsa-miR-200c-3p, hsa-miR-2054, hsa-miR-20a-5p, hsa-miR-20b-5p, hsa-miR-26a-5p, hsa-miR-298, hsa-miR-29b-2-5p, hsa-miR-3163, hsa-miR-330-3p, hsa-miR-335-5p, hsa-miR-3619-3p, hsa-miR-3688-5p, hsa-miR-4263, hsa-miR-429, hsa-miR-4299, hsa-miR-4456, hsa-miR-4470, hsa-miR-4676-5p,
hsa-miR-4704-3p, hsa-miR-4775, hsa-miR-4776-5p, hsa-miR-4781-3p, hsa-miR-484, hsa-miR-5087, hsa-miR-5197-3p, hsa-miR-519a-3p, hsa-miR-519b-3p, hsa-miR-519c-3p, hsa-miR-519d-3p, hsa-miR-526b-3p, hsa-miR-548ao-5p, hsa-miR-548ax, hsa-miR-548az-5p, hsa-miR-548n, hsa-miR-548q, hsa-miR-548t-5p, hsa-miR-5585-5p, hsa-miR-5589-3p, hsa-miR-5692a, hsa-miR-575, hsa-miR-6089, hsa-miR-653-5p, hsa-miR-659-3p,
hsa-miR-6740-3p, hsa-miR-676-5p, hsa-miR-6873-3p, hsa-miR-6878-5p, hsa-miR-6885-3p, hsa-miR-7849-3p, hsa-miR-7978, hsa-miR-8076, hsa-miR-8084, hsa-miR-9-3p, hsa-miR-92a-3p, hsa-miR-92b-3p, hsa-miR-93-5p
